Gene set: ZNF441 human tf ARCHS4 coexpression
Species: Homo sapiens
Database: Enrichr library ARCHS4 TFs Coexp
Set type: genes whose expression correlates most with the named gene across public RNA-seq samples
Resource: http://amp.pharm.mssm.edu/archs4

Genes (299):
CECR7, KCNJ5, TIGD1, ASB3, NOPCHAP1, KIR3DX1, STK33, FBXO15, CLEC12B, CCDC125, RP5-1063M23.3, SUCLG2P4, PRDM7, ADAM32, TBCK, SLC22A25, LDHAL6CP, TMC2, HAPSTR1, B4GALNT2, UGGT2, XRCC2, SPATA6L, KLF12, ZNF292,
FER, RP11-744K17.8, RP11-478C6.2, PUS7L, ZNF807P, SRGAP2C, SPOPL, ZNF140, PEX1, VPS13C, RP11-284B18.3, FAM110B, ASB14, CYP46A1, OR11A1, DCTN4, PABPC1P7, RP11-51L5.7, SLFN12L, TCF4, CAPS2, NPAP1, TMEM212, UNC80, SLC10A7,
RP11-681L4.2, RP11-5P18.1, CFAP69, RP11-574M7.1, GTF2H2C, XX-CR54.1, RP11-455G16.1, ATG2B, CCDC169, RP11-484L7.2, AKAP9, KCNE4, AC007256.5, HPS5, AKR1B15, POTEC, USP37, USP3, RP11-236P24.1, EFCAB6, PHF20, CFL1P1, KANSL1L, RP11-386I23.1, RP11-268I9.1,
AC011742.3, ZNF451, DPYD, ATOSA, RP11-577N1.2, CCDC122, AP002962.1, IGFL4, DDHD1, THPO, GLIPR1L2, SNX2, GSTO2, OGA, POU5F2, DPY19L2P2, ZNF791, AC133965.1, EAF2, CTD-2666L21.1, CCDC30, RPAP2, MTCO1P11, INTS6, CTD-2554C21.2,
HSBP1L1, DCHS2, INO80C, VN1R83P, RPL22P19, USP15, REDIC1, RUFY2, RPS3AP32, ETNK1, ZNF564, ZNF611, MTRFR, MFAP3, ZBTB37, USP8P1, BCO2, CCDC148, HNRNPA1P72, FCRL5, RP11-690D19.1, NFIA, RDH16, TRIM4, USP33,
RP11-460G11.2, RP11-749H20.3, ZNF480, ASPA, ZNF471, CAPZA2, ZNF37A, POLR1HASP, LLPH, OR10AE1P, PAK3, KCNV1, TMEM182, CCND2, LINC02898, HTN1, ZNF195, PRDM5, BLOC1S6, DPYSL2, ZNF286B, FRK, REXO1L1P, FAM241A, TEX9,
EFHC1, FP325331.1, TMEM106B, CCDC90B, SLED1, SZT2, RSL24D1P1, SCAF11, TCAF2, MAPK10, EFCAB3, RBBP6, REV3L, RP11-203I2.2, CLN5, MTCO2P11, ZNF625-ZNF20, PGAP1, ZNF519, ZNF670-ZNF695, KIFAP3, CYB5R5, ATP9B, CALM2, MIPOL1,
FYB2, AL023806.1, RP11-440K22.1, SHPRH, HLA-L, AC008072.1, DCLRE1C, RP11-529H22.1, WDPCP, INTU, KATNAL2, FSD1L, AC024560.3, SLC15A5, ZNF562, PATE4, GALR1, SCART1, CLK1, H3-3B, NUFIP1P1, IQCF3, SHC4, ABCA9, CLLU1,
HBZP1, FBXL2, ODF2L, SRD5A1, ZC3H11D, S100A5, TRAPPC3L, MAP2, AMN1, CYB5R4, GSG1, ZDHHC15, ANKRD20A19P, RGPD5, RP11-453N18.1, ALG10B, IKZF4, ASB4, HSPE1-MOB4, GADL1, PGBD2, SNX14, FAM228B, ANKRD36BP2, ZSCAN30,
WTIP, PCDHA4, ALG11, RP11-226E21.4, RNF13, RP1-34B20.4, ARRDC3, ADAMTSL3, NXNL2, TPH2, FAM217A, ASTN2, RP11-299J3.6, DNAJA1P2, ZNF518B, N4BP2L2, FOXD4L5, ORC4, MS4A4E, RP4-635E18.9, RP11-45P15.2, FAM47E, PHF3, SSTR2, FSIP2,
ATG3, LCLAT1, TPMT, DELEC1, IFNK, CTC-512J14.5, NTRK3, SPTLC3, COG6, SHISA9, EPB41L4A, HTRA4, GPR137C, TAS2R30, RP11-526A4.1, RP11-434I12.5, TEX35, MICD, SULT1C5P, MAGI2, CCDC144A, ALPK1, WHAMMP3, NOL4, ARHGAP28,
MARCHF6, POU5F1P3, FGF13, DYNAP, ERVW-1, SYNE2, MMS22L, RP3-399J4.4, RP11-536C10.3, RP13-93L13.1, ZNF37BP, OLA1P3, AC002429.5, LHFPL5, ZNF780A, TPT1P10, RP11-259G18.1, MARCKS, RP11-244H3.4, FAM111B, RP11-646I6.3, RPS4XP5, EPPIN, LRRTM4
